# carnitine metabolic process

Organism: Gallus gallus
Source: Gene Ontology annotations
Aspect: biological process
Evidence codes: IEA electronic annotation

The chemical reactions and pathways involving carnitine (hydroxy-trimethyl aminobutyric acid), a compound that participates in the transfer of acyl groups across the inner mitochondrial membrane.

Genes annotated directly (1):
- CPT2 (carnitine palmitoyltransferase 2): involved in, IEA

Further genes annotated to more specific terms (7):
BBOX1, ACADL, LOC121108947, CRATL, TMLHE, ALDH9A1, SLC25A47

Identifier: GO:0009437
Synonyms: carnitine metabolism; vitamin Bt metabolic process; vitamin Bt metabolism
Parent terms: is a amino-acid betaine metabolic process
Child terms with annotated genes: carnitine metabolic process, CoA-linked (3); carnitine biosynthetic process (5)
